# mitotic spindle microtubule

Organism: Dictyostelium discoideum
Source: Gene Ontology annotations
Aspect: cellular component
Evidence codes: IDA direct assay

Any microtubule that is part of a mitotic spindle; anchored at one spindle pole.

Genes annotated directly (1):
- myoC (class I myosin): part of, IDA PMID:21712373

Further genes annotated to more specific terms (1):
- corA (WD-40 repeat-containing protein)

Identifier: GO:1990498
Parent terms: is a spindle microtubule; part of mitotic spindle
Child terms with annotated genes: mitotic spindle polar microtubule (1)
